Organism: Mus musculus
Source: Alliance of Genome Resources disease annotations
Evidence codes: IEA electronic annotation

Associated genes (7):
- Actc1 (actin, alpha, cardiac muscle 1): implicated via orthology, IEA based on ACT1 (Sce)
- Actg2 (actin, gamma 2, smooth muscle, enteric): implicated via orthology, IEA based on ACT1 (Sce)
- Acta2 (actin alpha 2, smooth muscle, aorta): implicated via orthology, IEA based on ACT1 (Sce)
- Actb (actin, beta): implicated via orthology, IEA based on ACT1 (Sce)
- Actbl2 (actin, beta-like 2): implicated via orthology, IEA based on ACT1 (Sce)
- Acta1 (actin alpha 1, skeletal muscle): implicated via orthology, IEA based on ACT1 (Sce)
- Actg1 (actin, gamma, cytoplasmic 1): implicated via orthology, IEA based on ACT1 (Sce), ACTG1 (Hsa)

Disease: autosomal dominant nonsyndromic deafness 20
An autosomal dominant nonsyndromic deafness that is characterized by postlingual onset with high frequency progressive hearing loss and has material basis in mutation in the ACTG1 gene on chromosome 17q25.
Identifier: DOID:0110550
Synonyms: autosomal dominant deafness 20; AUTOSOMAL DOMINANT NONSYNDROMIC HEARING LOSS 20; Deafness, autosomal dominant 20/26; DFNA20; DFNA26
Parent terms: is a autosomal dominant nonsyndromic deafness
